Organism: Homo sapiens
Source: Harmonizome dataset DisGeNET Gene-Disease Associations
Set type: disease
Association: gene-disease associations curated from genetic association studies
Measurement: genetic association by data aggregation from genome-wide association and other genetic association studies

Genes (19):
MET PTCH1 PLA2G2A F9 RET BRAF NOG PATZ1 SLC2A1 TSHR GGT1 SRF PLA2G1B TAS2R38 CCDC6 TG TPO GGTLC3 PLA2G6

Gene set: Adenomatous Goiter
Link: https://www.disgenet.org/browser/0/1/0/C0311361
